Organism: Homo sapiens
Source: Harmonizome dataset HPO Gene-Disease Associations
Set type: phenotype
Association: gene-phenotype associations by mapping disease genes to disease phenotypes
Measurement: association by data aggregation

Genes (66):
ABCB11, ABCB4, ABCC2, ABCD3, ADAMTS13, AKR1D1, ALDOA, ALDOB, AMACR, ANK1, ATP8B1, BPGM, CDAN1, CDIN1, CLDN1, COX4I2, CPOX, CYP7B1, DGUOK, DPAGT1, ETFA, ETFB, ETFDH, G6PD, GALE,
GALK1, GPI, HBA1, HBB, HBG2, HK1, HSD3B7, JAG1, KRT18, KRT8, LBR, LPL, LYST, MPV17, NPC1, NPC2, OCLN, PEPD, PEX1, PEX5, PFKM, PIEZO1, PKLR, POU1F1, PRF1,
RHAG, RNU4ATAC, SEC23B, SKIC3, SLC4A1, SLCO1B1, SLCO1B3, SMPD1, SPTB, TPI1, TREX1, TRMU, UGT1A1, UTP4, VIPAS39, VPS33B

Gene set: jaundice
Yellow pigmentation of the skin or sclera due to bilirubin, which in turn is the result of increased bilirubin concentration in the bloodstream. (Human Phenotype Ontology, HP_0000952)
Link: http://compbio.charite.de/hpoweb/showterm?id=HP:0000952
